cerebellar hypoplasia
Rattus norvegicus, Rat Genome Database disease ontology annotations

A cerebellar disease that is characterized by a cerebellum that is smaller than usual or not completely developed.

Identifier: DOID:0070338
Synonyms: congenital cerebellar hypoplasia
Parent terms: is a cerebellar disease; is a Nervous System Malformations; is a Developmental Disabilities
Child terms with annotated genes: cerebellar hyplasia/atrophy, epilepsy, and global developmental delay (1); lissencephaly 7 with cerebellar hypoplasia (1); Progressive Microcephaly with Seizures and Cerebral and Cerebellar Atrophy (1); NEURODEVELOPMENTAL DISORDER WITH SPASTICITY, CATARACTS, AND CEREBELLAR HYPOPLASIA (1); NEURODEVELOPMENTAL DISORDER WITH DYSMORPHIC FACIES AND CEREBELLAR HYPOPLASIA (1); POLYMICROGYRIA, PERISYLVIAN, WITH CEREBELLAR HYPOPLASIA AND ARTHROGRYPOSIS (1); NEURODEVELOPMENTAL DISORDER WITH CEREBELLAR HYPOPLASIA AND SPASTICITY (1)
Evidence codes: ISO sequence orthology

Genes annotated directly (59):
- Agrn (agrin): ISO from ClinVar PMID:25741868
- Kiaa0586 (KIAA0586 homolog): ISO from ClinVar PMID:25741868
- Kctd3 (potassium channel tetramerization domain containing 3): ISO from ClinVar PMID:25741868
- Cc2d2a (coiled-coil and C2 domain containing 2A): ISO from ClinVar PMID:19777577
- Tmlhe (trimethyllysine hydroxylase, epsilon): ISO from ClinVar PMID:31474318
- L1cam (L1 cell adhesion molecule): ISO from ClinVar PMID:10797421
- Gys2 (glycogen synthase 2): ISO from ClinVar PMID:28492532
- Pla2g6 (phospholipase A2 group VI): ISO from ClinVar PMID:16783378
- Nubpl (NUBP iron-sulfur cluster assembly factor, mitochondrial): ISO from ClinVar PMID:20818383
- Chd7 (chromodomain helicase DNA binding protein 7): ISO from ClinVar PMID:17684005
- Brf1 (BRF1 general transcription factor IIIB subunit): ISO from ClinVar PMID:25561519
- Fgfr1 (Fibroblast growth factor receptor 1): ISO from ClinVar PMID:31474318
- Acvr1 (activin A receptor type 1): ISO from ClinVar PMID:19085907
- Ppp2r1a (protein phosphatase 2 scaffold subunit A alpha): ISO from ClinVar PMID:25741868
- Sptan1 (spectrin, alpha, non-erythrocytic 1): ISO from ClinVar PMID:25741868
- Ercc2 (ERCC excision repair 2, TFIIH core complex helicase subunit): ISO from ClinVar PMID:25741868
- Tuba1a (tubulin, alpha 1A): ISO from ClinVar PMID:25741868
- Polr3b (RNA polymerase III subunit B): ISO from ClinVar PMID:16199547
- Cacna1a (calcium voltage-gated channel subunit alpha1 A): ISO from ClinVar PMID:25741868
- Rnu12 (RNA, U12 small nuclear): ISO from ClinVar PMID:25741868
- Sema6b (semaphorin 6B): ISO from ClinVar PMID:31474318
- Pmm2 (phosphomannomutase 2): ISO from ClinVar PMID:10386614
- Pclo (piccolo (presynaptic cytomatrix protein)): ISO from ClinVar PMID:25741868
- Pnpt1 (polyribonucleotide nucleotidyltransferase 1): ISO from ClinVar PMID:17576681
- Ebf3 (EBF transcription factor 3): ISO from ClinVar PMID:25741868
- Clcn3 (Cl-/H+ antiporter 3): ISO from ClinVar PMID:25741868
- Bcl11a (BCL11 transcription factor A): ISO from ClinVar PMID:31474318
- Sart3 (spliceosome associated factor 3, U4/U6 recycling protein): ISO from ClinVar PMID:37296101
- Setd2 (SET domain containing 2, histone lysine methyltransferase): ISO from ClinVar PMID:25741868
- Ddx3x (DEAD-box helicase 3, X-linked): ISO from ClinVar PMID:31474318
- Stxbp1 (syntaxin binding protein 1): ISO from ClinVar PMID:25533962
- Ryr1 (ryanodine receptor 1): ISO from ClinVar PMID:11575529
- Ahdc1 (AT hook, DNA binding motif, containing 1): ISO from ClinVar PMID:31474318
- Ocrl (OCRL, inositol polyphosphate-5-phosphatase): ISO from ClinVar PMID:25741868
- Ophn1 (oligophrenin 1): ISO from ClinVar PMID:25741868
- Cask (calcium/calmodulin dependent serine protein kinase): ISO from ClinVar PMID:18414213
- Pdha1 (pyruvate dehydrogenase E1 subunit alpha 1): ISO from ClinVar PMID:21914562
- Oxr1 (oxidation resistance 1): ISO from ClinVar PMID:25741868
- Vldlr (very low density lipoprotein receptor): ISO from ClinVar PMID:25741868
- Kif1a (kinesin family member 1A): ISO from ClinVar PMID:25265257
- Auts2 (activator of transcription and developmental regulator AUTS2): ISO from ClinVar PMID:25205402
- Tubb2b (tubulin, beta 2B class IIb): ISO from ClinVar PMID:25741868
- Exosc3 (exosome component 3): ISO from ClinVar PMID:22544365
- Fzd3 (frizzled class receptor 3): ISO from ClinVar PMID:31474318
- Foxp1 (forkhead box P1): ISO from ClinVar PMID:25741868
- Sptbn2 (spectrin, beta, non-erythrocytic 2): ISO from ClinVar PMID:25741868
- Arid1a (AT-rich interaction domain 1A): ISO from ClinVar PMID:25741868
- Asxl3 (ASXL transcriptional regulator 3): ISO from ClinVar PMID:25741868
- Nav2 (neuron navigator 2): ISO from ClinVar PMID:25741868
- Tsen54 (tRNA splicing endonuclease subunit 54): ISO from ClinVar PMID:15109492
- Coasy (Coenzyme A synthase): ISO from ClinVar PMID:17576681
- Wdr37 (WD repeat domain 37): ISO from ClinVar PMID:25741868
- Kynu (kynureninase): ISO from ClinVar PMID:25741868
- Dync1h1 (dynein cytoplasmic 1 heavy chain 1): ISO from ClinVar PMID:25741868
- Setd5 (SET domain containing 5): ISO from ClinVar PMID:28492532
- Vps4a (vacuolar protein sorting 4 homolog A): ISO from ClinVar PMID:25741868
- Flvcr1 (FLVCR choline and heme transporter 1): ISO from ClinVar PMID:25741868
- Syne1 (spectrin repeat containing nuclear envelope protein 1): ISO from ClinVar PMID:25741868
- Arid1b (AT-rich interaction domain 1B): ISO from ClinVar PMID:23815551

Genes annotated directly: ISO from ClinVar (15):
Itpr1, Gfap, Zic1, Prps1, Kif21a, Praf2, Trio, Huwe1, Kpna4, Asxl1, Ano3, Hsd17b4, Zfp292, Slc30a9, Msto1

Further genes annotated to more specific terms (6):
Pi4ka Qars1 Ints8 Cdk5 Med27 Exoc2
